membrane (part 2 of 2)
Canis lupus familiaris, Gene Ontology annotations

A lipid bilayer along with all the proteins and protein complexes embedded in it and attached to it.

Identifier: GO:0016020
Parent terms: is a cellular anatomical structure
Child terms with annotated genes: annulate lamellae (2); plasma membrane (4898); clathrin-coated pit (52); outer membrane (185); extrinsic component of membrane (129); organelle membrane (2786); phagophore assembly site membrane (17); nuclear outer membrane-endoplasmic reticulum membrane network (893); coated membrane (82); side of membrane (466); plasma membrane region (946); membrane protein complex (1186); membrane microdomain (183)
Aspect: cellular component
Further genes annotated only to more specific terms: 3217
Evidence codes: EXP inferred from experiment; IBA biological aspect of ancestor; IDA direct assay; IEA electronic annotation; ISA sequence alignment; ISS sequence or structural similarity; NAS non-traceable author statement

Genes annotated directly: located in, IEA, continued:
B3GNT6 A0A8I3Q1J0 HEXA GABRE OR4G18 EIF2B1 TMEM170B CHIC1 FCER1G A0A8I3MG14 SLCO3A1 A0A8I3S2T4 OR13C11B UTS2R SEC11A SLC22A13 TCIRG1 SLC25A32 A0A8I3S364 SLC45A2 SGCG TSPAN2 PTPRT HHIPL1 ABCB11
OR8B1 VPS35 MLEC TMC6 TMEM115 KCND1 ACSBG2 LOC483568 SPPL2C OR9S12 MFSD8 LOC119878280 OR51C1 RAB32 HTR3C ANK2 MKS1 SFXN4 SPA17 LAMP2 PCDHGC5 GNRHR GHSR DGKB CLTA
GPR183 OR1AD1 MPV17L OR6Z3 OR1P1 SLC26A5 ELOVL4 SPRY2 RAB11A GPR155 LOC119869315 CHRNA1 OR2D3 SLC30A4 GLT6D1 MFSD6 AGK STX16 SLC17A9 OR8K54 SLC6A3 IL6ST OR8S1 P2RY10 SLC39A10
IGDCC3 NOX5 PHB1 SLC29A4 CLN6 LOC119878376 LOC100686711 OTOP1 SNAP25 ACVR2B SCAMP1 STYK1 TM6SF1 CANT1 KCNC1 FLT4 LOC100684247 LOC100684842 SYPL2 DEGS1 STX1A ANO2 PIGQ SLC33A2 GPR139
OR6C2G SLC4A1 HRH3 NINJ2 OR6B2D SCIMP CLEC19A SLC39A9 OR6Z2 LOC487173 RXFP3 A0A8I3S159 CXCR2 OR6E1 TMEM114 KCNE2 HCCS EGF DAPP1 VAMP4 SLC68A1 OR51T1 GRM3 PFKL SMIM15
RGR EXOC6 CLMN LMTK3 HEATR5A ALOX15 LOC119864125 RAB40C ELFN2 COX18 A0A8I3RNX3 A0A8I3MY88 BMPR2 BTN1A1 AP2A1 OR5G3 SLC39A14 LDLRAD1 MS4A14 ANO5 CLDND1 PCNX4 GPR33 FAT4 OR9Q4
BDKRB1 CD164L2 TSC1 MBTPS2 TMCC3 CDH18 SLC2A13 ATP6V1C1 ITGA7 ATP2A3 A0A8I3S7A0 OGFRL1 A0A8I3ME19 AMN CCR10 AQP7 TEX28 MARVELD1 ABCB5 OR9G1 LIM2 ADGRB1 NPR1 CERS2 SLC35G2
ATP8B4 ABCA14 STON2 ITGAE HLA-DOA NCAM1 VSTM2A IL21R A0A8I3P363 OR5T1B ICAM2 DSC3 SYNE3 STOML1 OR9A2 TNFSF11 OR11G7 P2RX7 AP2A2 SGTB OR52E7 MT-CO3 LOC475605 CACNG8 A0A8I3PCP6
ASIC4 VAMP3 COLEC12 CACNA1H CLDN3 LOC119866345 BCR NNT TRPM3 TTPA LYN LOC486582 TMEM50B SCAMP3 LOC607624 CDS1 A0A8I3NX45 OR5B21 A0A8I3PXC6 UNC5A OR5D17 A0A8I3QW15 OR4G8 LOC119868972 ATP7A
NETO2 TBXA2R CERS5 CRHR1 RIN1 AQP11 SELE A0A8I3NF46 MAL2 A0A8I3Q548 DAD1 SLC6A14 A0A8I3Q1R4 TPBG GPR65 BFAR RHBG A0A8I3NAH0 SYNGR3 OR51A18 OR4P7 DPEP1 SPNS1 NMUR1 SYT2
ACER3 OR10H4D A0A8I3P8B4 PRLHR SLC26A7 SRD5A2 CANX CADM4 LOC119864132 LOC100687078 LOC100686848 SLC25A12 TGFBR3 SLC25A19 A0A8I3NXL3 SYT8 UBR4 OR5B24 SLC44A1 LOC119868846 GLIPR1 PIGP A0A8I3P3R2 FAM163B LOC119864129
ADCY3 OR4D5 PCDHB16 YME1L1 TESC PLPP4 GLUL GABRG1 OR10V10 KCNH4 AQP3 SLC25A43 CLCN5 KRAS A0A8I3QNQ4 LOC119868947 OR8B1L PTPRB HMMR CD81 P2RX2 LPAR3 ITGA6 SLC22A1 OR6C4
CALY OR7D2 SLC5A8 DSG4 ARHGAP1 CLCN4 SLC12A5 ADRB3 SYNGAP1 CACNG2 CYYR1 P2RY2 ACVR1B TSPAN19 A0A8I3MYW5 SLC35A3 KCNN2 RNF122 ABCA17 OR6B9 GPAA1 OR7E154 A0A8I3P647 NOX1 DNAJA1
OR10D5B ELOVL3 GPR75 CHRNA6 DSC2 FUT4 TSPAN11 LMAN2L AKAP12 ERGIC3 GPER1 OR6C6 MYO1H A0A8I3PPL6 RFT1 OR8B1K ADORA3 OR56A4B GXYLT2 OR11G5 SLC24A2 OR13C7I PEX19 RHBDL1 STK11
MMP16 ADAM28 HTR2A MIA3 OR2A9B A0A8I3SBH7 AKIRIN2 TNMD OR8B1N GLT6D2 CYRIA OR1L8 OR8B60 SPPL3 ABCC5 PMP22 HAVCR2 PIGM LOC612036 TNFSF8 TMEM131L ROS1 STX10 A0A8I3PJM9 CHRNA10
JAK3 SSR3 A0A8I3Q1J9 ANXA1 PLEKHA7 RGS17 REEP4 YIPF6 PLCD3 GREB1L OR7A67 OR6B6 OR13C3 GPR146 TMEM265 MPZ ADGRG3 SLC10A7 SLC25A6 SCN3A TOR1AIP1 OR6B1 A0A8I3NRE1 NPC1 GCGR
PTTG1IP ITM2B LOC119879376 EPHB3 RYK OR13C8 A0A8I3NXX4 PSCA SELENOK HSD17B8 LOC607647 A0A8I3P5D9 PCDH18 LOC119874465 OR7A73 GABRA4 ZACN UBQLN1 TRPV6 OR5G1B CNTNAP4 LOC485275 PPM1G ITGA2 SPNS2
LOC119866314 NTRK3 RHEBL1 SLC2A4 GLP2R ROR2 CMTM7 OR4S1 AQP6 OR51H5 RAPGEF4 GPR83 OR7A71 TRPV2 TRPM6 OR13F1 GABRA5 PLA2G4E DOC2B HACD1 TMC7 TMCC2 TNFRSF4 MET OR10H4C
GOLGB1 IL20RA LOC102154767 GP9 CDIPT A0A8I3Q071 C5AR2 MSR1 OR13C2B TRPC3 LGR4 MATK SLC7A9 SLC39A7 CASR PHLPP2 OR56A1B A0A8I3N3H9 GNAS SPPL2B OR13D3 OR2L5C OR5AC27 SUSD2 NRP1
ADTRP CLSTN2 RPN2 CTXN3 TLR5 CDC42EP3 ATP2A1 TMC2 OR2AG2C TRPV5 TMEM184B A0A8I3NC10 CIB1 ABCA7 IL27RA TRPC6 VSIR TTYH3 ATP6V0D2 SLC30A2 ADAM33 HTRA2 ABCB7 SHISA8 PCMTD1
CLDN18 AKAP6 PDGFD MTNR1A ABCD4 HVCN1 OR5D18 KCNJ14 PCDH20 ABCA4 LOC111094198 OR5AC26 PFKP OR6B2 KCNMB2 XYLT1 SLC11A2 GPR153 OR5B12 SLC30A5 IL1RAP SLC46A1 OR5C1 CYP26C1 TMPRSS2
STX7 SLC16A5 OR51A8 STAB1 DSEL OR5A1 RC3H2 A0A8I3SCM9 ELOVL1 LOC119864989 ADORA2B SLC7A2 A0A8I3P9P9 A0A8I3Q2U3 ITGA8 LOC100686341 TPO PI4KA CDH17 ENTREP2 SLC38A5 OSBPL1A CCR3 TM4SF19 OR4K2
Q95155 P2RX3 ABHD16A IFNAR2 FDFT1 CHRNA4 LOC100682670 GNA13 TMED10 ATP9A A0A8I3NGQ0 SCNN1A LOC119879142 ARHGAP15 CD151 OR7A65 A0A8I3N631 OR5BS1 FAM174A FER TMEM263 CDC42EP5 OR5H9 OR5M13 TMED2
GPR31 EMP1 OR2T22 ERAS S1PR4 OR4C59 NPR3 SGCD GPRC5B EXOC3 GPM6B OR8K7 DPY19L1 GPRC5A A0A8I3P2W4 OR6C1K OR5D14 SEMA5A CLCC1 RPL7A GAS1 MYRFL LOC119878667 OR6Q1 RPH3A
RDH10 ORMDL3 GRM2 TMC8 CACNA2D4 OR4D2C CD48 TMEM178A A0A8I3S704 ATP7B SLC22A5 SMIM18 SLITRK6 OR2L3B OPRK1 A0A8I3NNF8 TACR3 A0A8I3NVZ4 OTOP3 OR55B1 CATSPER4 PPP1R15A LAPTM4A IGF1R LOC485259
OR5AK6 MRGPRG ACER1 SLC4A8 ARHGAP8 GLI2 RNF213 RALA OSBPL2 OR13A1 ALK ATP12A SLC6A5 TRAM1 MOSPD3 LOC100684769 CYP20A1 OR1I1 DMTN COX2 OR8J2B ANO1 ADGRF1 TRPM7 GPR151
AGTR2 PTCHD1 FPR2 OMA1 TRPC4 SLC25A31 LIN7A HCAR2 SIGLEC11 GAL3ST3 A0A8I3PNW6 SLC30A8 TNFSF14 SLC22A2 DISP3 ADGRL1 ADGRG7 OR52D3 A0A8I3MY79 SLC35A4 OR2AH1 PCDH9 ADGRF2 RLBP1 OR10G9
ARFRP1 ELOVL2 CCR2 SPCS2 MADCAM1 COQ2 CASD1 LOC490131 SLAMF9 JPH2 GPR180 GAA OR4G9 OR3A1 NKAIN2 ADCY9 SLC5A12 TMBIM1 TMPRSS11D SLC35F5 EGFL6 ACVRL1 NKAIN3 CDH20 ADGRL4
TSHR KCNT2 SCNN1B A0A8I3S2R1 GPR171 TENM2 LOC480476 OR2L5 CLDN7 OR4C146 CUTA DLA-79 DPM1 POMGNT1 OR10A4 PINK1 SURF4 OR56B6 LOC119866335 SYP OR2AT4 SDC1 CD247 ABCA16 P2RY11
ADIPOR2 A0A8I3NAA7 PI4K2A MARK2 CHL1 DPY19L3 LOC488311 OR8B9 SLC20A2 ANKRA2 A0A8I3PNN3 OR4K1B P2RY8 SDHA AVPR2 NLGN3 OR13C1 PICALM SYTL4 EPHA1 MDGA1 A0A8I3S223 PIGU LINGO3 LOC119872308
TACR1 NAALAD2 HM13 UCP1 RNF145 LOC100686518 TENM4 ATP4A STX18 TMPRSS11A OR7A56 SLITRK5 SLC71A1 HCN1 TBC1D20 CD302 CNNM2 ITGA1 PCDH17 HTR1B OR5AQ1 CYP4X1 LRP3 EDEM3 DLA-DRB1
ACKR3 GPR173 EMC7 RAP2A SMIM24 OR10A3 OR5T8 LOC106558245 AQP2 IPCEF1 A0A8I3RU45 SLC9B2 OR56A1 LGR6 SNCA YIPF4 PHLDA3 POPDC2 SGCB AQP9 ADGRE2 A0A8I3MXR7 CD37 RPRML PTPRM
ASIC5 OR10AB2 B3GAT2 MCTP2 TMEM183A CHRNA7 A0A8I3SA57 STX12 RAMP2 OR52J8 SLC1A2 GPR22 LOC119864128 COBL PODXL MS4A1 ANK1 JAK1 TMEM134 ACCS LOC119877821 CASK KCNQ2 RHBDL3 A0A8I3NF18
SEMA4D LOC488130 STARD3NL PLIN2 PNPLA1 TENM3 CHRND TMEM9 LAX1 OR5B2 SLC19A2 LOC119878771 A0A8I3Q7D6 ADAM1A SCN8A KLRF2 GRM5 GLT8D2 A0A8I3P3V6 CHRNA3 PALS2 DLL1 MS4A7 ERBB3 A0A8I3P594
OR52H1C MYO9A GPA33 PLLP CMTM4 TEX261 GRIA3 DGKK SLC9A4 CYBRD1 OPN1LW GNA12 GPR50 GPR87 FUT5 VAMP5 NEDD4 A0A8I3PT34 OR6Y1P OR52H9 SRD5A1 SLC25A42 PRRT4 B3GNT7 UPK1B
SLC8A1 GOLM1 TMEM86A CXCR4 BDKRB2 RAP1B SYT7 HTR6 AGPAT2 SELENBP1 STX5 A0A8I3MH97 MUSK PHTF2 IMMP2L A0A8I3QLE3 SYT11 BAIAP2 SLC16A14 EFNA1 LOC119864888 ATP11B CSF3R ZAP70 ELMOD2
IL2RB RGS20 RTN4 MGST2 TMEM107 POPDC1 ATF6 TMEM200C TNFRSF14 RNASEK SUSD4 SDHD QRFPR GPR61 LOC102156144 CDH15 MOGAT1 OSBP GAPT OR2R1 CLCA1 GLP1R VLDLR OR51V21 LMAN2
RHBDF2 SLC25A22 NETO1 RILPL2 OR10AG68 LRRC8A SLC14A2 OR8S15 CACNG4 KCNN1 CLTCL1 RAB40B OR2A9 A0A8I3QCP0 ABCG5 ADCYAP1R1 OR5D13 YAP1 OR51AI5 DAG1 SLITRK4 OR11G2 CNNM4 OR2T4B A0A8I3PNS2
APH1A QTRT1 FLT1 OR6C75 TMEM179B PRTG MMEL1 KIAA0319 CD36 VEGFC ADORA1 OR8J2 SOAT1 SLC6A8 OR4N5 GPR150 GPIHBP1 LOC102153215 BMPR1A NECTIN2 TSPAN18 SLMAP GABRR2 SLC41A3 TPC3
A0A8I3S4M5 BCAP31 GRIN2D A0A8I3NRG2 APPL2 RIT1 ANKFY1 PTPRG TMBIM6 ADRA2A CDS2 LOC119866315 A0A8I3P160 LOC610803 OR7G14 CHST9 LOC490399 OR10A5E OR4P30 F2R ASAP2 OR6A2 CD4 MRGPRD EBP
OR4C11I SLC30A7 PNPLA2 PTGIR NAPA OPA1 CDH5 DOCK1 CHRNE RNFT2 FKTN GALR3 A0A8I3RU69 GABBR1 LOC100686047 PSTPIP2 OR13E1 ABCA9 LOC119866325 OR5K18 OR2D37 F2RL3 OR10C1 LOC102154218 LOC119876498
ANO9 SCN10A PLEC RXFP1 JPH4 RIMS3 RHBDD3 LHFPL3 LOC119879146 KIAA2013 GRM1 LOC119875989 OR4A47C CACNG5 OR5J2 ADRA2C OR7A52 ULK1 NCLN DGAT2 CMTM6 OR2H10 MST1R DISP1 OR7G8
SLC25A29 GPR179 KCNJ9 SPRED2 STOML3 CD200 GPR21 OR1F15 CSF2RA SUCNR1 NR3C1 ALG2 ADRA1A OR6C63 GRM8 GPR37L1 KLHL12 RIMS2 AKAP5 GPR26 SLC25A1 MYO1E OR10A7 FAS OR2B8
EPHB2 A0A8I3PQI2 A0A8I3S179 OR8U3 OR2Z1 A0A8I3PC43 KCNJ12 FRS2 SLC5A7 A0A8I3NVU3 CLVS2 A0A8I3PXB4 TP53I11 LOC102152131 SLC9A8 LRFN4 OR4C32 A0A8I3NNG1 TVP23B FLOT2 GPR135 SORCS1 SH2B2 SLC7A10 OR56A3C
PICK1 NALF1 OR2F1 FER1L5 OR13L2 CDH3 IL2RG CDH6 SLCO2A1 XKR8 B3GAT1 CNIH3 A0A8I3S0H9 OR52P2 TRPM1 GPR132 AVPR1B PROKR2 UGT1A6 CD38 OR5B2B A0A8I3N425 EXTL2 LRFN2 GPR101
PNPLA4 FAT3 A0A8I3PJK6 SLC23A1 DCHS2 ZDHHC24 OR52N4G SH3GLB2 SC5D TMEM47 TNFSF15 OR5L1B NPY5R ILDR1 CYB561 ARFGEF1 ACE PLP1 CHIC2 CDHR1 MTCL2 A0A8I3S2X8 IFI35 LOC483514 HCK
STMN2 CDH12 MALL A0A8I3S9C7 SEC11C ZNF106 SLC35B3 CLEC7A OR2AG2 OR9A4C SCN5A SLC16A6 OR10AG65 GABRP A0A8I3RYH6 CDH10 FUT8 GLRB HRH1 NAPG MARCO OR10Q1 TMCO5B IFITM5 GPR4
OR6P1 DHRS7B OR5W1 TRABD2B MGAM2 MYO1C SDC4 FASLG CD74 CELSR3 SLC30A9 DGKA LAPTM5 BEST3 ADGRG1 KCNK7 OR4L1 OR3A2 SYT3 ABCA13 OR1AF1 OR9I2 NPY4R PIGC GPR55
KLRG2 APPL1 SLC5A5 PDZK1 JKAMP SLC22A31 FNDC5 CTXND1 SYT10 OR2AH1B TLCD3B EPHB6 SLC75A1 OXER1 HCN4 TMEM41B RNF19A ADGRG2 STX19 A0A8I3MXH8 GRIK3 AGFG2 TBC1D9B OR9K7 LOC100683222
KCNH5 LRP10 LOC485909 BOC CDH16 SLC7A7 LOXL3 SLC25A38 GRIA2 LMTK1 OR52N4 GAL3ST4 GIPR LOC486765 A0A8I3S4V2 SEMA4F CHST11 ELOVL7 CMKLR1 ENTPD8 PAQR6 KCNJ1 ADGRA2 CHRM3 TMTC3
TMC5 TSPAN1 A0A8I3MBD8 EPHA8 CACNA2D3 LOC478649 PECAM1 SLC35E1 A0A8I3P5Y4 PPM1L LRTM2 PCDH8 ADORA2A PTGER4 KCNK4 LOC119864123 RNF121 PEDS1 IL1R1 OCLN OR5J1 SLC35D2 A0A8I3S747 SFT2D3 KREMEN1
SLC41A2 OR7A54 SLC26A11 ACSL1 LOC100855449 TMOD1 RAMP1 RYR3 ADCY7 A0A8I3PHD0 SLC25A26 PLP2 LOC608881 SLC9A2 SLC1A4 GGT7 OR4D9 TM6SF2 TRPC5 SCTR EPGN AQP8 OR9S22 SLC25A2 HRAS
A0A8I3RU85 HPCA BST2 PIEZO2 L2HGDH SOAT2 A0A8I3NA22 OR10H5B OR51L1 SLC17A5 GPR162 ATP5F1B CDH4 A0A8I3NGL4 SLC29A2 OR2T15 MIMS2 OR8B3 ITGA3 BBS9 CORIN OR5H11 COBLL1 A0A8I3NVJ3 STON1
SMIM20 TNFRSF19 SLC13A3 TMEM184A LOC489342 TMEM255B UPK3BL2 CDC42EP1 HMGCLL1 PHTF1 GABRB2 CHST13 GPR17 CCNYL1 OR14J1 SLC15A1 A0A8I3S5W6 CDH19 TMEM198 SEMA4B OR5AC1 SBF2 UPK1A OR5K5 LRP1B
CLDN10 ARMH3 OTOF OR4A47D A0A8I3PAT1 TSPAN9 MOG A0A8I3RU90 GGA1 EBI3 OR51L4 OR51B18 LOC541568 SLC13A1 ATP8B2 GPR174 CMTM2 A0A8I3NFJ8 CALHM6 NCAM2 SLC29A3 OR2D3G SLC39A4 OR9K2C SIGMAR1
RAB6A ITPR3 TRPC1 ASIC2 SLC60A2 ATP6V0A4 HLA-DMB ENTREP3 A0A8I3RV54 OR4K14 TRPM5 TMED1 LOC483396 GDPD2 DCSTAMP CLDN19 ST3GAL2 YKT6 ADAM29 ABCA15 NAT8 TAS1R1 STX8 TMTC1 CXCL16
FAM8A1 OR8D4 OR4F63 MCAM F2RL1 WDFY3 NSG1 SLC9A5 LOC119865869 LOC119876770 IGF2R HTR1D GGNBP1 SLC31A1 CRBN SLC10A1 CHRM4 OR10AI1 DRD3 ABCA5 OR2W1 DYNLL1 CNKSR2 EPHB4 SLC9C2
RAMP3 TMEM267 A0A8I3Q2Z9 CNGB1 LOC476416 RUSF1 LOC119866770 NUS1 KDELR1 RRAS CTSG OR5AR1 ENPEP S1PR2 ITGAL ATP13A4 STX17 CFI PAQR7 CD44 EPHB1 CKLF MFSD2B OR7A26 NPFFR1
SLC35G1 HEATR5B LMLN SRI OR9S19 ADGRE3 SUSD6 NPFFR2 OR4C58 OR51H2 TMEM254 A0A8I3QCN3 LRSAM1 OR6X1 LOC119874467 GPR107 OR7G9 SLC6A19 TRPC2 IZUMO1 SLC38A2 SLC2A11 SNX2 RETREG2 ATP6AP1L
SLC25A14 CANFAMV1R558 PARL RIMS1 LOC119868906 PTGDR OR8B58 SLC35C1 NPY1R OR5W7 SLC71A2 SEC61A2 A0A8I3MTW4 MBOAT4 A0A8I3RZG6 RNF182 PTK7 FAM234B NRN1L OR52AB2 NDUFS1 ST7L GCNT1 FMO2 LOC606890
HPN KCNN4 PDE3B HAS3 SNX4 KCNJ6 LOC482199 GRK2 OR4A47B BCL2 GNAI3 STX6 GPR89A CTXN1 MARVELD2 DNAJA2 MEGF10 APOBR GPR119 PTPRU LOC119879090 ACVR1 GRM6 LIFR IGSF1
ATG5 ADGRF4 MCOLN3 MAN1C1 CPOX GPR85 DGKH CACNA1A A0A8I3NT99 LOC119877769 PORCN CHRNA2 CTSS TMEM144 EPHA7 A0A8I3PBL6 SMPD4 SCN11A OR10T1 LPAR6 CDH1 SLC40A1 DDHD2 LEPROTL1 A0A8I3Q2R0
ABCB4 CLIC6 HSF4 OR4X1 PNPLA6 PIK3C2G OR1E1 RTN2 KLRA1 CLDN5 LOC487172 AGTR1 OR2A12 SLC24A3 NIPSNAP1 XKRX TMEM63A RABAC1 SPTA1 PIP5KL1 SHISAL2A SLC20A1 SLC27A4 OPN5 LOC119864133
VPS53 GPR142 LOC100686261 DLK2 VEGFD A0A8I3Q7H4 LOC119878457 OR4C137 ITGAV CHRNA5 SLC39A2 CSMD1 HRH4 LRRC4B HEPHL1 CACNA1B CDC50B CD79A SCAMP5 GABRA6 A0A8I3PID8 DSP SH2B1 A0A8I3PCR6 CMKLR2
CACNA1F LOC119881753 FAM151A RNF175 TSPAN8 A0A8I3PE19 SCD OR13C7H OR51H1 A0A8I3MQ85 ARL6IP1 PIGW GPR156 NLGN4X GPR63 EMC6 LOC102155749 SMCO4 AFG3L2 MX1 KCNJ13 A0A8I3PZK4 RHCE LOC491652 OR56B2
THSD7B MFNG CD70 LY9 LOC485300 ABCC13 PIGG FZD1 LOC100683252 GRAMD1A TMPRSS4 LOC119876868 CHST10 TCTN1 LOC481472 CDH23 ILDR2 CMTM1 OR13C4 OR4P32 DOC2A LOC119873596 OR52E1 SLC22A3 TMEM54
RAB30 SV2B IL1R2 RHBDL2 CUZD1 OR6C33 OR6V1 GP1BA BCKDHA KSR2 LOC119878695 LNPEP KRTCAP3 LOC488101 ATP2B4 TMPRSS3 KCNH3 CLDN24 A0A8I3Q383 MAP3K12 KCNQ4 AUP1 LOC609800 EPHA10 RIC1
LOC612644 TLCD4 DEGS2 PTDSS2 OR5B3 ICAM3 SIDT1 KCNMB1 HTR3A CIROP SCARA5 SFT2D1 DPEP2 OR2T13 BAMBI GPR158 KCNH1 A0A8I3NK31 TMEM234 IFGGC1 PVR OR1M1B TVP23A A0A8I3PM93 RGS9
HCST AZIN2 A0A8I3MK11 TMEM165 RHBDD1 ABCC12 RMDN2 LOC482849 EPHA5 GNAT2 ZDHHC15 HPSE PPL LOC119881386 A0A8I3P4I2 SLC7A6 SPRED3 TMEM87A TMEM235 NCF4 SERHL2 A0A8I3RUS8 EDNRB LOC119873752 DUOXA1
RPS6KC1 PAQR5 MYO1A GCA OR11H12 SLC6A15 OR7A64 KCNK1 DNAJC5B OR5W2B OR2T27 SPRY3 CD40LG BAG3 BST1 IL17RD FREM1 HS2ST1 GABRG3 GPR68 CDHR2 DRD1 KCNK3 CHPT1 KHDRBS1
CACFD1 CNTNAP5 PAQR9 A0A8I3RTN9 CRTAM PIK3AP1 GPR84 CD82 OR9S5 ATP13A5 SFXN1 TMTC2 STX2 LYSMD4 TSPAN5 VRK2 ATP11A SLC66A3 TMCO1 A0A8I3RZY4 TAPT1 LOC119872887 PDCD1 TNFSF18 CXCR5
ADGRF5 NLGN1 LOC479600 ADGRE5 SLC5A10 PLXNA1 LOC119881700 A0A8I3S536 REEP6 ASPHD1 SLC15A2 TMED9 TM7SF2 RET DOCK2 NOX3 OR7G3 DLA88 MYO5A INPP5A TMEM63B ARFGEF2 KCNAB3 PCDHB1 A0A8I3NWZ1
LOC119868795 MYO1G STK24 GPR37 STAMBP OR5T2B MX2 MYADM OR13C7F ERGIC1 OR6C6J IL12B KCNK17 OR52A5C FSHR ACKR4 LPAR2 HTR3B SLC2A1 CD53 A0A8I3NU88 SLCO4C1 SLC25A21 CELSR1 MPP1
PNPLA7 EXT1 FAM241B IL10RB OR4D2 STXBP6 PIGH CTDNEP1 AREG CDKAL1 OR56B1 RTP3 PDE3A A0A8I3NNC7 MCTP1 OR52X1 GSG1 MYADML2 MPZL1 UNC13A GPR62 KLRB1 LOC119863894 PCDHB4 ZDHHC6
SLC22A16 CD248 MPL GSG1L2 DLC1 CNGA3 SLCO4A1 SV2A ELAPOR1 ERMAP ZDHHC7 OR5M10 COL17A1 SLC66A2 A0A8I3Q7M7 ADGRA3 FZD2 EVA1B NDUFA13 ACSL3 ARSH A0A8I3N4W9 ZFYVE27 OR10D5 SFXN3
XG LOC119877346 OR2B7 OR6D6 RNF150 BEST2 MCOLN1 LOC119865984 FZD8 CD7 CREB3L1 ITGA4 NECAP1 CALCR A0A8I3RXM0 CD2 SLC25A23 IBTK GNAZ OR8BJ4 OR13D1 PRNP ERBB2 SEC63 A0A8I3P117
LOC483515 FAM171A2 AIP ASPH STOM C2CD2L SGCZ SEC61A1 TMEM38A LTB4R2 STARD3 CMTM8 TMEM129 A0A8I3PEQ5 A0A8I3Q1P0 LTA CYSLTR2 OR51K1 GDPD1 CNGA1 OR4A40 LOC482172 TELO2 FZD5 ZDHHC18
ACVR1C SLC25A36 LHCGR ATP5ME MRGPRX LOC486082 MSLNL HTR7 ERG28 LOC119864127 STT3A OR7A74 SSTR5 OR7R1 ABHD1 OR13C11C XCR1 MGST1 DDOST LAMP1 AGPAT1 SLC27A1 CNNM1 LOC486566 OR51S1
OR5H16 POFUT3 A0A8I3N5B3 LOC487175 ATP2C2 LRRC1 TNFSF13 OR6M6 SLC13A2

Genes annotated directly: is active in, IBA | located in, IEA (315):
A0A8I3MKT5, A0A8I3MPJ5, A0A8I3NLJ4, A0A8I3NW60, A0A8I3NY67, A0A8I3P0H2, A0A8I3PTQ4, A0A8I3S545, AADACL2, AADACL3, ABCB8, ABCB9, ABHD6, ACSBG3, ACSL5, ACSL6, AIDA, AKAP1, ALDH3A2, AMIGO1, AMIGO2, AMIGO3, APOL5, APOL6, APOLD1,
ARHGAP45, ARHGDIA, ARHGDIB, ARHGDIG, ARL6IP5, ASTN1, ATP2A2, ATP6V0B, ATP6V0C, ATP6V1F, BAG1, BAG5, BBS2, BBS7, BCL2L13, C16orf89, C24H20orf173, CAFA-T2R12, CAFA-T2R2, CAFA-T2R43, CAFA-T2R67, CD101, CLIC2, CLIC4, CLPTM1L,
CPTP, CYB5D2, CYTB, DGCR2, DGKE, DGKQ, DHCR24, DISP2, DLK1, DNAJC22, DNAJC5, DNM1L, DPAGT1, DST, DUOXA2, ELAPOR2, ENTPD4, ENTPD7, ERGIC2, EVPL, FADS1, FADS2, FADS3, FADS6, FKBP8,
FLVCR1, FLVCR2, FNDC3A, FRRS1, G3FJC0, G6PC1, G6PC2, G6PC3, GDPD4, GIGYF2, GLTP, GLTPD2, GOLIM4, GOLT1B, GOPC, GPR108, GSDME, IGSF8, ITPRIPL1, KCNA1, KCNA10, KCNA2, KCNA3, KCNA4, KCNA5,
KCNA6, KCNA7, KCNB2, KCNF1, KCNG1, KCNG3, KCNG4, KCNQ3, KCNS1, KCNS2, KCNS3, KCNU1, KCNV1, KCNV2, KIAA0319L, KSR1, LGSN, LHFPL2, LHFPL6, LHFPL7, LMBRD2, LOC100682759, LOC102153214, LOC102156298, LOC102156332,
LOC106557472, LOC119868890, LOC119870527, LOC119873342, LOC119879369, LOC477518, LOC480667, LOC482569, LOC487974, LOC488617, LOC607515, LPCAT3, LRBA, MACF1, MBOAT1, MBOAT2, MBOAT7, MCOLN2, MFSD6L, MTCH2, MTM1, MTMR1, MTMR10, MTMR11, MTMR12,
MTMR2, MYO5B, MYO5C, MYO7A, NBEAL1, NBEAL2, NCEH1, NENF, NEU1, NEU2, NEU3, NEU4, NIPA1, NIPA2, NIPAL1, NIPAL2, NIPAL3, NIPAL4, NKAIN4, OAS1, OAS2, OAS3, OCRL, OR10AA2, OR10AA5,
OR10J2, OR10J4, OR10K1, OR10K2, OR10T2, OR10Z1, OR13G1, OR1K1, OR2A25, OR6K8, OR6N2, ORAI1, ORAI2, ORAI3, OSBPL10, OSBPL11, OSBPL5, OSBPL9, PCSK1, PCSK6, PEAR1, PFKM, PGRMC1, PGRMC2, PIANP,
PIK3C3, PKD1L3, PKD2, PKD2L1, PKD2L2, PKDREJ, PLEKHB1, PLPP5, PLPP7, PNPLA8, PPP1R21, PRAF2, PRF1, PRRT1B, PTCHD3, PTCHD4, PTGFRN, RABIF, RALBP1, RNF5, SACK1B, SBF1, SCARF1, SERINC1, SERINC3,
SERINC4, SERINC5, SGTA, SH3GL2, SLC15A5, SLC2A10, SLC2A12, SLC2A6, SLC2A8, SLC30A1, SLC30A10, SLC35F6, SLC35G6, SLC38A11, SLC38A7, SLC38A8, SLC44A2, SLC44A3, SLC44A5, SLC45A1, SLC45A3, SLC45A4, SLC46A2, SLC47A1, SLC47A2,
SLC49A4, SLC50A1, SLC67A2, SLC6A17, SORCS2, SORL1, SORT1, SPACA4, ST3GAL1, STARD10, STBD1, STIMATE, SUCO, SVOPL, SYNDIG1L, TAP2, TAS2R1, TAS2R10, TAS2R3, TAS2R38, TAS2R39, TAS2R4, TAS2R40, TAS2R41, TAS2R42,
TAS2R5, TAS2R7, TGFBRAP1, TIAM2, TM4SF18, TM4SF20, TM4SF4, TM4SF5, TM9SF1, TM9SF2, TM9SF3, TM9SF4, TMEM127, TMEM131, TMEM132A, TMEM132C, TMEM132D, TMEM132E, TMEM151A, TMEM151B, TMEM178B, TMEM184C, TMEM209, TMEM245, TMEM39B,
TMEM68, TMEM86B, TMPRSS15, TOM1L1, TRABD2A, TSPO, UGCG, UPK3B, VPS51, VSTM2L, XKR5, XKR9, ZMYND19, ZNRF1, ZNRF2

Genes annotated directly: located in, IEA; ISS (20):
- SLC2A3 (solute carrier family 2 member 3)
- FZD6 (frizzled class receptor 6)
- UMOD (uromodulin)
- CFTR (CF transmembrane conductance regulator)
- PRKACA (protein kinase cAMP-activated catalytic subunit alpha)
- TRPV1 (transient receptor potential cation channel subfamily V member 1)
- THBD (thrombomodulin)
- KCNJ2 (potassium inwardly rectifying channel subfamily J member 2)
- TMEM258 (transmembrane protein 258)
- TLR2 (toll like receptor 2)
- PDE6B (phosphodiesterase 6B)
- ATP1A1 (ATPase Na+/K+ transporting subunit alpha 1)
- CLN3 (CLN3 lysosomal/endosomal transmembrane protein, battenin)
- RHO (rhodopsin)
- MCL1 (MCL1 apoptosis regulator, BCL2 family member)
- PSEN1 (presenilin 1)
- ADCY5 (adenylate cyclase 5)
- RHAG (Rh associated glycoprotein)
- PRPH2 (peripherin 2)
- APP (amyloid beta precursor protein)

Genes annotated directly: is active in, IBA (17):
A0A8I3S2H0, ACTBL2, ACTG1, ACTL8, AGAP2, CLIC3, INPP4A, LOC119868887, PARP16, PARP6, PLPP6, RAB10, SEC61B, SH3GL1, SYNJ2, TTC9C, VMP1

Genes annotated directly: located in, ISS; IEA (10):
ARHGEF12, CLN5, GNAI2, INPPL1, MAP2K2, PDPN, PRCD, RAB27A, REN, SAG

Genes annotated directly: is active in, IEA (6):
PRICKLE1, CXCL12, ABHD17A, CXCL11, FREY1, CXCL8

Shown not to apply (1):
- GALK1 (galactokinase 1): located in, ISS
